Organism: Homo sapiens
Source: Enrichr library Rummagene signatures
Set type: gene sets mined from supplementary tables of open-access papers
Resource: https://rummagene.com/

Labelled up (397):
ABCA5, ABHD2, ABHD4, ABRA, ACER3, ACKR3, ACTA2, ACTB, ACTG1, ACTN1, ACTR3, ADAMTS1, ADAMTS4, ADAMTS9, ADRB2, AFF4, AKAP12, ALG2, AMD1, ANGPTL2, ANKRD37, ANKRD9, ANXA3, APOLD1, ARF4,
ARF6, ARHGEF2, ARID5A, ARL5B, ARRDC3, ARRDC4, ASB5, ATF3, ATP1B3, ATP8B1, AZIN1, B4GALT1, BACH1, BARD1, BAZ1A, BCL6B, BHLHE40, BMF, BMP2, BTG3, CCN1, CCN2, CCNL1, CCT6A, CD9,
CD93, CDC42EP1, CDC42EP3, CDC42SE1, CDKN1A, CDR2, CEBPD, CHAC1, CHORDC1, CIITA, CISH, CKS2, CLIC1, CLIC4, CNN1, CNN2, COL4A1, CORO1C, COTL1, CRISPLD2, CRK, CRY1, CSRNP1, CSRP1, CX3CL1,
CXCL1, CXCL2, CXCL3, CYP51A1, DDIT4, DDX17, DDX5, DEGS1, DLC1, DNAJB1, DNAJB4, DOK7, DUSP2, DUSP7, DUSP8, DYNLL1, EDNRB, EGR1, EGR2, EGR3, EIF2AK3, EIF4A1, ELF4, ELL2, EMP1,
EMP3, EMX1, EPHA2, ERF, ERRFI1, EVA1C, FADS3, FAM43A, FCGR2A, FGF6, FHL2, FLNB, FLT1, FOS, FOSB, FOSL1, FOSL2, FOXO1, FSTL3, FURIN, GABARAPL1, GABARAPL3, GADD45A, GATA2, GBP1,
GBP2, GBP3, GCH1, GDNF, GEM, GLIS2, GLS, GOLPH3, GPR4, GZF1, H2AC4, H2AC8, H2AX, H2AZ1, H2BC18, HECTD2, HES5, HEY1, HEY2, HEYL, HMOX1, HNRNPU, HSP90AA1, HSP90AA4P, HSPA1A,
HSPA1B, HSPB8, HSPD1, HSPE1, HSPH1, HYAL2, ICAM1, ID1, ID2, ID3, IER2, IFRD1, IL1R1, IL27RA, INSIG1, INTS6, IP6K3, IQCJ-SCHIP1, IRF1, IRF2BP2, IRS2, ITGA5, JDP2, JMJD6, JOSD1,
JUNB, JUND, KCNQ4, KCTD12, KDR, KHDC4, KITLG, KLF16, KLF2, KLF3, KLF4, KLF6, KLHL2, KLHL21, KMT2E, LATS2, LCP2, LDLR, LRRC30, LRRC32, LRRC38, LRRC8A, LRRC8B, LUC7L3, LUZP1,
MAD2L1BP, MAFF, MAFG, MAP3K11, MAP3K14, MAP3K2, MAST4, MAT2A, MCAM, MCL1, MED26, MEDAG, MEOX1, MESP1, MKNK1, MLIP, MNT, MPLKIP, MSH6, MSN, MSX1, MT1X, MT2A, MYADM, MYH9,
NAB2, NABP1, NAP1L5, NECTIN2, NEDD9, NES, NFE2L2, NFIL3, NPTX2, NR0B2, NR4A1, NR4A2, NR4A3, NRARP, NUFIP2, NXT1, ODC1, OSGIN1, PDE7A, PDGFA, PDGFB, PDLIM4, PELI2, PERM1, PHF23,
PICALM, PIK3R3, PIM1, PIP5K1C, PLAUR, PLEKHG1, PLEKHO2, PLK3, PLSCR1, PMP22, PNO1, PNP, PNRC2, PPARGC1A, PPP1R10, PPP1R14A, PPP1R18, PPP1R27, PPP1R3B, PPP2CA, PPTC7, PRKAG2, PVR, PXDC1, RAB15,
RAB9A, RARA, RASD1, RASIP1, RASSF1, RASSF2, RBBP6, RBM39, RGS2, RHOB, RIC1, RIT1, RND3, RNF103, RNF114, RNF122, RRBP1, RRS1, RSRP1, RUNX1, SDC4, SDCBP, SEMA4C, SEPHS2, SERP1,
SERPINE1, SERPINH1, SERTAD1, SGK1, SIAH2, SIPA1L3, SKIL, SLBP, SLC19A2, SLC1A5, SLC20A1, SLC25A25, SLC25A33, SLC25A34, SLC25A36, SLC2A14, SLC2A3, SLC3A2, SLC71A1, SLC7A5, SLC7A8, SLCO4A1, SMAD6, SMAD7, SMPDL3A,
SMURF2, SOCS3, SOX17, SOX18, SPHK1, SRSF3, STARD4, STC2, STK38L, STOM, STX11, STX12, TAGLN, TAGLN2, TAMALIN, TAP1, TBC1D8, TBX3, TCEAL1, TCEAL9, TCIM, TGFB3, THBD, THBS1, TIMP3,
TINAGL1, TJP2, TMEM140, TMEM70, TNFRSF10A, TNFRSF10B, TNFRSF10C, TNFRSF10D, TNFRSF12A, TNFRSF1A, TNFRSF4, TNFSF9, TNNI2, TOB1, TOB2, TOP1, TP53INP2, TP63, TPM4, TRAPPC2, TRIB1, TRIM47, TRIM63, TRIP6, TUBB2A,
TUBB4B, TUBB6, TXNL4B, UGCG, USP2, VASP, VEGFA, VGLL2, VWA1, WHAMM, YES1, YWHAH, YWHAZ, ZBTB10, ZBTB21, ZC3H12A, ZCCHC2, ZFAND5, ZNF189, ZNF644, ZSWIM6, ZYX

Set: PMC9308330-40246 2022 399 MOESM3 ESM.xlsx-GO 1h-UP GENES
Study: PMC9308330
